Organism: Mus musculus
Source: Gene Ontology annotations
Aspect: biological process
Evidence codes: IBA biological aspect of ancestor; IMP mutant phenotype; ISO sequence orthology

Genes annotated directly (10):
- Cartpt (CART prepropeptide): acts upstream of or within, IMP PMID:15724149
- Dlk1 (delta like non-canonical Notch ligand 1): involved in, ISO (regulates bone remodeling)
- Fgfr3 (fibroblast growth factor receptor 3): acts upstream of or within, IMP PMID:20053668
- Gja1 (gap junction protein, alpha 1): acts upstream of or within, IMP PMID:21346198
- Inpp4b (inositol polyphosphate-4-phosphatase, type II): acts upstream of or within, IMP PMID:21982707
- Lep (leptin): involved in, IMP PMID:10660043
- Lepr (leptin receptor): involved in, IMP PMID:10660043
- Mdk (midkine): involved in, IMP PMID:21185956
- Suco (SUN domain containing ossification factor): involved in, IMP PMID:20440000; IBA
- Syt7 (synaptotagmin VII): involved in, IMP PMID:18539119

Further genes annotated to more specific terms (57):
Vegfa, Arap1, Src, Itgav, Oscar, Kiss1r, Nf1, Tnfrsf11a, Def8, Plekhm1, Ca2, Slc4a2, Siglec15, Egfr, Calca, Lrp6, Dusp18, Adam8, Inpp5d, P2rx7, Prkca, Hamp, Grem1, Tmem119, Idua,
Itgb3, Syk, Il6, Sfrp1, S1pr1, Cyp19a1, Rufy4, Spp1, Mc4r, Ubash3b, Kiss1, Itgb1, Ltbp3, Cd38, Ahsg, Csf1r, Fcgr4, Ceacam1, Tnfrsf11b, Tmem64, Ptger4, Cldn18, Csk, Fshr, Iapp,
Il20ra, Gpr137, Pdk4, Gpr137b, Tnfsf11, Fshb, Dcstamp

GO term: regulation of bone remodeling
Any process that modulates the frequency, rate or extent of bone remodeling, the processes of bone formation and resorption that combine to maintain skeletal integrity.
Identifier: GO:0046850
Synonyms: regulation of bone remodelling
Parent terms: is a regulation of tissue remodeling
Regulates: regulates bone remodeling
Child terms with annotated genes: regulation of bone resorption (57); negative regulation of bone remodeling (24)
